Gene set: GOBP_BIOLOGICAL_PHASE
Species: Mus musculus
Database: MSigDB 2026.2.Mm, GO biological process
Description: biological phase
Exact source: GO:0044848

Members (9):
Cdh3 Ctnnb1 Fermt1 Gal Gsdma3 Msx2 Tgfb2 Wnt10b Wnt5a
